Growth/differentiation factor 8 (GDF-8)
Therapeutic Target Database, clinical trial target

Gene: MSTN
Synonyms: GDF8
Class: Growth factor
Function: Acts specifically as a negative regulator of skeletal muscle growth.

Drugs by highest clinical status
Phase 2: LY2495655 (modulator); AMG 745 (antagonist); PF-06252616; SAR391786; Domagrozumab (inhibitor); ACE-031 (inhibitor)
Phase 1/2: Stamulumab
